Gene list: regulation of osteoclast development
Species: Homo sapiens
Database: Harmonizome dataset GO Biological Process Annotations 2023
Description: Any process that modulates the frequency, rate or extent of osteoclast development. (Gene Ontology, GO_2001204)
Link: http://amigo.geneontology.org/amigo/term/GO_2001204
Set type: biological process
Association: gene-biological process associations from curated gene annotations
Measurement: association by literature curation

Genes (7):
- LILRB1 (leukocyte immunoglobulin like receptor B1)
- LTF (lactotransferrin)
- FBN1 (fibrillin 1)
- NOTCH2 (notch receptor 2)
- TYROBP (transmembrane immune signaling adaptor TYROBP)
- SIGLEC15 (sialic acid binding Ig like lectin 15)
- FBXW7 (F-box and WD repeat domain containing 7)
